Organism: Homo sapiens
Source: Harmonizome dataset HMDB Metabolites of Enzymes
Set type: metabolite
Association: protein-metabolite associations by manual literature curation
Measurement: association by literature curation

Genes (34):
- LIPG (lipase G, endothelial type)
- PNPLA4 (patatin like domain 4, phospholipase and triacylglycerol lipase)
- CEL (carboxyl ester lipase)
- LPL (lipoprotein lipase)
- APOA1 (apolipoprotein A1)
- CD36 (CD36 molecule (CD36 blood group))
- PNPLA3 (patatin like domain 3, 1-acylglycerol-3-phosphate O-acyltransferase)
- APOB (apolipoprotein B)
- APOA5 (apolipoprotein A5)
- MOGAT1 (monoacylglycerol O-acyltransferase 1)
- P4HB (prolyl 4-hydroxylase subunit beta)
- CPT1A (carnitine palmitoyltransferase 1A)
- PLB1 (phospholipase B1)
- APOA4 (apolipoprotein A4)
- MTTP (microsomal triglyceride transfer protein)
- APOC3 (apolipoprotein C3)
- CPT2 (carnitine palmitoyltransferase 2)
- LIPE (lipase E, hormone sensitive type)
- CPT1B (carnitine palmitoyltransferase 1B)
- LIPA (lipase A, lysosomal acid type)
- DGAT1 (diacylglycerol O-acyltransferase 1)
- PNLIPRP2 (pancreatic lipase related protein 2 (gene/pseudogene))
- LIPF (lipase F, gastric type)
- LIPC (lipase C, hepatic type)
- SLC27A1 (solute carrier family 27 member 1)
- MGLL (monoglyceride lipase)
- MOGAT3 (monoacylglycerol O-acyltransferase 3)
- MOGAT2 (monoacylglycerol O-acyltransferase 2)
- CETP (cholesteryl ester transfer protein)
- PNLIPRP1 (pancreatic lipase related protein 1)
- PNLIP (pancreatic lipase)
- APOE (apolipoprotein E)
- CES1 (carboxylesterase 1)
- DGAT2 (diacylglycerol O-acyltransferase 2)

Gene set: TG(18:3(6Z,9Z,12Z)/14:1(9Z)/20:4(8Z,11Z,14Z,17Z))
Link: http://www.hmdb.ca/metabolites/HMDB52952
